Organism: Homo sapiens
Source: Enrichr library CellMarker 2024
Set type: marker genes of a cell type
Resource: http://bio-bigdata.hrbmu.edu.cn/CellMarker/

Genes (15):
- THY1 (Thy-1 cell surface antigen)
- PECAM1 (platelet and endothelial cell adhesion molecule 1)
- ALCAM (activated leukocyte cell adhesion molecule)
- POU5F1 (POU class 5 homeobox 1)
- ITGB1 (integrin subunit beta 1)
- ICAM1 (intercellular adhesion molecule 1)
- MCAM (melanoma cell adhesion molecule)
- CD44 (CD44 molecule (IN blood group))
- PTPRC (protein tyrosine phosphatase receptor type C)
- CD34 (CD34 molecule)
- NT5E (5'-nucleotidase ecto)
- SOX2 (SRY-box transcription factor 2)
- KIT (KIT proto-oncogene, receptor tyrosine kinase)
- VCAM1 (vascular cell adhesion molecule 1)
- PROM1 (prominin 1)

Gene set: Oviduct-derived Stem Cell Oviduct Human
